Gene set: Establishment of Spindle Localization (GO:0051293)
Species: Homo sapiens
Database: Enrichr library GO Biological Process 2026
Set type: genes annotated to a Gene Ontology biological process
Resource: http://www.geneontology.org/

Genes (19):
- CFL1 (cofilin 1)
- CLASP1 (cytoplasmic linker associated protein 1)
- CLASP2 (cytoplasmic linker associated protein 2)
- DYNC1H1 (dynein cytoplasmic 1 heavy chain 1)
- ESPL1 (extra spindle pole bodies like 1, separase)
- KHDC3L (KH domain containing 3 like, subcortical maternal complex member)
- KIF25 (kinesin family member 25)
- KPNB1 (karyopherin subunit beta 1)
- LLGL1 (LLGL scribble cell polarity complex component 1)
- LLGL2 (LLGL scribble cell polarity complex component 2)
- MAP4 (microtubule associated protein 4)
- NLRP2 (NLR family pyrin domain containing 2)
- NLRP5 (NLR family pyrin domain containing 5)
- NLRP7 (NLR family pyrin domain containing 7)
- NUSAP1 (nucleolar and spindle associated protein 1)
- OOEP (oocyte expressed protein)
- PADI6 (peptidyl arginine deiminase 6)
- TLE6 (TLE family member 6, subcortical maternal complex member)
- ZBED3 (zinc finger BED-type containing 3)
